Gene list: mitotic cell cycle (GO:0000278)
Species: Drosophila melanogaster
Database: FlyEnrichr library GO Biological Process GeneRIF Predicted zscore
Set type: genes predicted for the term from their co-expression with genes already linked to it

Genes (21):
Acn, ADD1, BubR1, Cap-D2, Cbp80, Cep135, Chro, CoRest, CtBP, egg, FLASH, gro, Ino80, pnut, Prp40, pzg, sstn, stwl, tgo, Utx, XNP
